GlpR-1 iModulon
Escherichia coli K-12 MG1655, iModulonDB, dataset precise815

Regulator: GlpR
Category: Carbon Metabolism
Overlap with the known regulon: precision 100%, recall 100%
Method: independent component analysis of an RNA expression compendium
Expression variance explained: 0.90%

Member genes:
- glpQ (b2239): glycerophosphoryl diester phosphodiesterase [Energy production and conversion]
- glpT (b2240): sn-glycerol 3-phosphate:phosphate antiporter [Inorganic ion transport and metabolism]
- glpA (b2241): anaerobic glycerol-3-phosphate dehydrogenase subunit A [Energy production and conversion]
- glpB (b2242): anaerobic glycerol-3-phosphate dehydrogenase subunit B [Energy production and conversion]
- glpC (b2243): anaerobic glycerol-3-phosphate dehydrogenase subunit C [Energy production and conversion]
- glpD (b3426): aerobic glycerol 3-phosphate dehydrogenase [Energy production and conversion]
- glpX (b3925): fructose-1,6-bisphosphatase 2 [Carbohydrate transport and metabolism]
- glpK (b3926): glycerol kinase [Nucleotide transport and metabolism]
- glpF (b3927): glycerol facilitator [Carbohydrate transport and metabolism]
